GO term: inositol tetrakisphosphate kinase activity
Species: Arabidopsis thaliana
Database: Gene Ontology annotations
Description: Catalysis of the reaction: inositol tetrakisphosphate + ATP = inositol pentakisphosphate + ADP.
Identifier: GO:0051765
Parent terms: is a phosphotransferase activity, alcohol group as acceptor; is a inositol phosphate kinase activity
Child terms with annotated genes: inositol-1,4,5,6-tetrakisphosphate 3-kinase activity (2); inositol-1,4,5,6-tetrakisphosphate 2-kinase activity (1); inositol-3,4,5,6-tetrakisphosphate 1-kinase activity (4); inositol-1,3,4,6-tetrakisphosphate 5-kinase activity (2); inositol-1,3,4,6-tetrakisphosphate 2-kinase activity (1)
Aspect: molecular function
Evidence codes: IBA biological aspect of ancestor; IDA direct assay

Genes annotated directly (2):
- IPK2a (inositol polyphosphate kinase 2 alpha): enables, IBA
- IPK2BETA (inositol polyphosphate kinase 2 beta): enables, IDA PMID:12566584; IBA

Further genes annotated to more specific terms (5):
AT4G08170 AT4G33770 IPK1 ITPK1 ITPK4
